Organism: Homo sapiens
Source: miEAA, GO Annotations indirect mature

microRNAs (37):
- hsa-miR-4435
- hsa-miR-1200
- hsa-miR-137-3p
- hsa-miR-133b
- hsa-miR-329-5p
- hsa-miR-744-5p
- hsa-miR-6854-3p
- hsa-miR-4701-5p
- hsa-miR-539-5p
- hsa-miR-4755-3p
- hsa-miR-6876-3p
- hsa-miR-626
- hsa-miR-23b-3p
- hsa-miR-23a-3p
- hsa-miR-544b
- hsa-miR-4257
- hsa-miR-4716-5p
- hsa-miR-140-3p
- hsa-miR-4251
- hsa-miR-4781-3p
- hsa-miR-588
- hsa-miR-205-3p
- hsa-miR-548s
- hsa-miR-145-3p
- hsa-miR-3159
- hsa-miR-145-5p
- hsa-miR-130a-5p
- hsa-miR-489-5p
- hsa-miR-346
- hsa-miR-5692a
- hsa-miR-10b-3p
- hsa-miR-4324
- hsa-miR-378a-5p
- hsa-miR-23c
- hsa-miR-3187-3p
- hsa-miR-133a-3p
- hsa-miR-219b-3p

microRNA set: regulation of actin filament-based process (GO:0032970)
